# establishment of synaptic specificity at neuromuscular junction

Organism: Xenopus tropicalis
Source: Gene Ontology annotations
Aspect: biological process
Evidence codes: IBA biological aspect of ancestor

The biological process in which a synapse between a motor neuron and a muscle is initially formed.

Genes annotated directly (1):
- gphn (gephyrin): involved in, IBA

Identifier: GO:0007529
Parent terms: is a synapse organization; part of neuromuscular junction development
